# snRNA 3'-end processing

Organism: Macaca mulatta
Source: Gene Ontology annotations
Aspect: biological process
Evidence codes: IBA biological aspect of ancestor; IEA electronic annotation

Any process involved in forming the mature 3' end of an snRNA molecule.

Genes annotated directly (5):
- USB1 (U6 snRNA biogenesis phosphodiesterase 1): involved in, IEA
- INTS8 (integrator complex subunit 8): involved in, IEA; IBA
- INTS11 (integrator complex subunit 11): involved in, IEA
- TOE1 (target of EGR1, exonuclease): involved in, IBA; IEA
- INTS9 (integrator complex subunit 9): involved in, IEA; IBA

Genes annotated directly: involved in, IBA (10):
- INTS7 (integrator complex subunit 7)
- INTS1 (integrator complex subunit 1)
- INTS14 (integrator complex subunit 14)
- SAGE1 (sarcoma antigen 1)
- INTS6L (integrator complex subunit 6 like)
- INTS2 (integrator complex subunit 2)
- INTS5 (integrator complex subunit 5)
- INTS6 (integrator complex subunit 6)
- INTS12 (integrator complex subunit 12)
- INTS4 (integrator complex subunit 4)

Further genes annotated to more specific terms (8):
EXOSC2, EXOSC3, EXOSC4, EXOSC5, EXOSC7, EXOSC8, EXOSC9, TUT1

Identifier: GO:0034472
Synonyms: snRNA 3' end processing
Parent terms: is a snRNA processing; is a RNA 3'-end processing
Child terms with annotated genes: U1 snRNA 3'-end processing (3); U2 snRNA 3'-end processing (1); U4 snRNA 3'-end processing (7); U5 snRNA 3'-end processing (3); U6 snRNA 3'-end processing (2)
